Disease: primary ovarian insufficiency 7
Species: Homo sapiens
Database: Alliance of Genome Resources disease annotations
Description: A primary ovarian insufficiency that has material basis in heterozygous mutation in the NR5A1 gene on chromosome 9q33.
Identifier: DOID:0080864
Synonyms: POF7; premature ovarian failure 7
Parent terms: is a autosomal dominant disease; is a primary ovarian insufficiency
Evidence codes: IAGP association of genotype and phenotype

Associated genes (1):
- NR5A1 (nuclear receptor subfamily 5 group A member 1): implicated, IAGP
